GO term: monoamine oxidase activity
Species: Aspergillus nidulans FGSC A4
Database: Gene Ontology annotations
Description: Catalysis of the reaction: RCH2NHR' + H2O + O2 = RCHO + R'NH2 + H2O2.
Identifier: GO:0097621
Synonyms: amine:oxygen oxidoreductase (deaminating) activity
Parent terms: is a oxidoreductase activity, acting on the CH-NH2 group of donors, oxygen as acceptor
Child terms with annotated genes: primary methylamine oxidase activity (10)
Aspect: molecular function
Evidence codes: IEA electronic annotation

Genes annotated directly: enables, IEA (4):
ANIA_02566, ANIA_03291, ANIA_05276, ANIA_08359

Further genes annotated to more specific terms (10):
ANIA_00174, ANIA_01586, ANIA_01808, ANIA_02350, ANIA_02532, ANIA_05690, ANIA_07187, ANIA_07641, ANIA_08454, ANIA_10863
